Ssbp3 (single-stranded DNA binding protein 3)
Mus musculus, RegNetwork

Targets (28):
- Asb3 (ankyrin repeat and SOCS box-containing 3)
- Cers2 (ceramide synthase 2)
- Ciita (class II transactivator)
- Ercc8 (excision repaiross-complementing rodent repair deficiency, complementation group 8)
- Foxp3 (forkhead box P3)
- Foxq1 (forkhead box Q1)
- Hes6 (hairy and enhancer of split 6)
- Isl2 (insulin related protein 2 (islet 2))
- Kdm4c (lysine (K)-specific demethylase 4C)
- Ldb1 (LIM domain binding 1)
- Ldb2 (LIM domain binding 2)
- Lhx2 (LIM homeobox protein 2)
- Lhx9 (LIM homeobox protein 9)
- Lmx1b (LIM homeobox transcription factor 1 beta)
- Med16 (mediator complex subunit 16)
- Pdlim4 (PDZ and LIM domain 4)
- Pwp1 (PWP1 homolog, endonuclein)
- Rai14 (retinoic acid induced 14)
- Rfx4 (regulatory factor X, 4 (influences HLA class II expression))
- Sirt2 (sirtuin 2)
- Slf1 (SMC5-SMC6 complex localization factor 1)
- Ssbp2 (single-stranded DNA binding protein 2)
- Tle6 (transducin-like enhancer of split 6)
- Tnfaip3 (tumor necrosis factor, alpha-induced protein 3)
- Zdhhc6 (zinc finger, DHHC domain containing 6)
- Zfp398 (zinc finger protein 398)
- Zfp592 (zinc finger protein 592)
- Zswim4 (zinc finger SWIM-type containing 4)
